GO term: endonucleolytic cleavage in 5'-ETS of tricistronic rRNA transcript (SSU-rRNA, 5.8S rRNA, LSU-rRNA)
Species: Homo sapiens
Database: Gene Ontology annotations
Description: Endonucleolytic cleavage within the 5'-External Transcribed Spacer (ETS) of a tricistronic rRNA transcript that contains the Small Subunit (SSU) rRNA, the 5.8S rRNA, and the Large Subunit (LSU) rRNA in that order from 5' to 3' along the primary transcript. Endonucleolytic cleavage within the 5'-ETS of the pre-RNA is conserved as one of the early steps of rRNA processing in all eukaryotes, but the specific position of cleavage is variable.
Identifier: GO:0000480
Parent terms: is a endonucleolytic cleavage of tricistronic rRNA transcript (SSU-rRNA, 5.8S rRNA, LSU-rRNA); part of maturation of SSU-rRNA from tricistronic rRNA transcript (SSU-rRNA, 5.8S rRNA, LSU-rRNA)
Aspect: biological process
Evidence codes: IBA biological aspect of ancestor; ISS sequence or structural similarity

Genes annotated directly (2):
- NOP14 (NOP14 nucleolar protein): involved in, ISS
- UTP20 (UTP20 small subunit processome component): involved in, IBA; ISS PMID:17652137

Genes annotated directly: involved in, IBA (7):
UTP23, PDCD11, TBL3, UTP18, RCL1, ABT1, NOP9
